# kidney smooth muscle cell differentiation

Organism: Rattus norvegicus
Source: Gene Ontology annotations
Aspect: biological process
Evidence codes: ISO sequence orthology

The process in which a relatively unspecialized cell acquires specialized features of a smooth muscle cell in the kidney.

Genes annotated directly (1):
- Tshz3 (teashirt zinc finger homeobox 3): involved in, ISO

Identifier: GO:0072195
Parent terms: is a smooth muscle cell differentiation; is a cell differentiation involved in kidney development; part of kidney smooth muscle tissue development
